periventricular stratum of cerebellar vermis
Mus musculus, Enrichr library Allen Brain Atlas

Set type: genes expressed above or below the brain average in a brain structure
Resource: http://www.brain-map.org/

Up-regulated or higher (301):
Cxcr1, Boc, Hcn4, Selenon, Fbxo24, Vim, Fshr, Pkp3, Adgrg6, Fam107b, Ogg1, C14ORF39, Gpr63, Opn3, Htr1b, Pygl, Gna13, Strn3, Paqr6, St3gal2, Hipk2, Cdc42ep4, Gprc5c, Tst, Pax7,
Nwd1, Ppfia1, Tnc, Prex2, Tfcp2l1, Spry3, Klk4, C3ORF58, Als2, Slc30a5, Mpzl1, Itga2, Exph5, Tmem41a, Slc7a7, Cbln1, Lgi4, Neurod1, Spata4, Snrnp200, Psd2, Pbx1, Cep76, Fam107a, Alpk2,
Ntn1, Dpf3, Slc35c1, Tmem204, Lhx1, Pde5a, Creg1, Dnhd1, Mmp24, Lin28a, Taf9b, Stk17b, Specc1, Spry4, Wdr38, Lgr4, Zkscan14, Mpeg1, OR7A17, Polr3k, Tceal7, Appl2, Kitl, Ptprr, Trpc3,
Grin2c, Ptpn13, Tmem179b, Hsd11b1, Pjvk, Gli1, Kdm2b, Ttll5, Aff1, Hbegf, Or10c1, Pdp2, Cbln3, Hk2, ZNF780B, Rnf19b, Chn2, Timp4, Arhgef37, Max, Fem1c, Arap1, Sec31b, Pepd, Il7r,
Slc22a4, Cyth3, Lcp2, Gli2, Lhpp, LOC100132146, Pax6, Cep120, Galnt13, Nat8b-ps, Itgb1bp1, Corin, Calhm2, Atp2a3, Slain2, Fmod, Slc20a2, Zic2, Zic1, Plekhg2, Ptprm, Hif3a, Aqp4, CLCA4, Pcgf2,
Ceacam1, Foxa2, C1ORF21, Treml1, Casr, Mis18bp1, Celsr1, Fam117a, Smarcd2, Nobox, Casq2, Rfx4, Dnajc3, Pcsk6, Fgf7, Dipk1c, Dgkd, Pkd2l2, Mocos, Phc2, Grid2, Gria4, Snrk, Zfp687, Chml,
Dnali1, Slc9a3, S100a4, Card6, Hepacam, Homer3, CCL3L3, Tex261, Prag1, Frem1, C7ORF55, Lypd4, Dnm3, Grm4, Kit, Rnh1, Wfdc5, Wiz, Gdf10, Pogk, Hunk, Ptpn22, Dck, Mybpc1, Vamp3,
Gng13, Cherp, Pi16, Cdkn1b, Cadm3, Ltbp2, Arhgap5, Dao, Vgll1, Or6s1, Slc41a3, Ptprc, Prdm16, Zbtb46, Prkg2, Acsbg1, Rcor2, Mmp25, Odf2, Ptch1, Col18a1, MRGPRX4, B3gnt5, Mapkbp1, Stk36,
Tatdn3, Pdcl, Lrch1, Wnt3, Rusc1, Asph, Slc26a1, Mill2, Pex13, Tacr2, Cep72, Itga3, Pcp2, Aph1b, Uap1l1, Them4, Catsper1, Ptprz1, Pcdhgc3, Lcat, Cdh15, Cbll1, C19ORF45, Ccdc28b, Slc4a4,
Gpr180, Rdh11, Slc25a18, Zfp219, Nexn, Map3k14, Itpripl2, Il16, Arhgap31, Ebf1, Kcnn3, Metrn, Dap, Git2, Rgl3, Cnksr3, Kndc1, Gpr55, Zfp142, Bcar1, Cep295nl, Icmt, Btg1, Tbx3, Inpp5e,
Pcdhgb2, LOC100507656, Tjp2, Kcnc1, Ckmt2, Chd7, Prss57, Dusp10, En2, Sprr3, Fcgbp, Hdac10, Coro2b, ERVFRD-1, Selenom, Impdh1, Erc1, Hopx, B3galnt2, Acot2, KIAA1377, Coxfa4l2, Npas3, Plxdc1, Rprd1b,
Prkg1, Pitpnm1, Dusp5, Serpinb9, Myorg, Mybpc3, Kcnt1, Astn2, Reln, Slc1a6, Patl1, Stap2, Foxp4, Commd2, Dytn, Ubn2, A2m, Avpr1a, G6pdx, Ablim1, Rps6ka1, Syne1, Mtus1, Or1l8, Hey2,
KIAA2026

Down-regulated or lower (300):
Abhd14b Actl6b Adck5 Ak5 Akt1 Amacr Amfr Amotl1 Anapc5 Ankrd10 Ankrd11 Ankrd46 Ap2m1 Ap2s1 Hap1 Arf5 Arfip2 Arhgdia Arhgef1 Arpc1a Arr3 Aspdh Asphd2 Atp11b Atp8b2
Aurka B4galt3 Bcl2l2 Bdnf Begain Bhlhb9 Brd8 Btrc C21ORF59 C5ORF42 Cacna1h Camta1 Carm1 Cartpt Ccdc136 Ccdc28a Ccdc81 Cct7 Cd1d1 Cd200 Cdh13 Cdh8 Cdk9 Cdkn2c Chga
Chst1 Cib2 Clta Cmas Cnot10 Cntnap2 Comt Coro1c Cox7a2 Cox7a2l Cpne6 Crtac1 Csmd3 Csnk1e Cspg5 Cstf2 Cyp51 Dbnl Ddhd1 Ddx39a Ddx39b Dhcr7 Dhx30 Dnajc13 Dnajc8
Dpf1 Dpysl2 Drc3 Dusp26 Dynll1 Eif3i Eipr1 Enah Enox1 Ephb6 Epm2aip1 Erbb4 Erh Erlin1 Etnk1 Evc Evl Exosc2 Exosc7 F8 Fam98c Fermt1 Flot2 Frat1 Fto
Ftsj3 G3bp2 Gabarapl1 Gabra3 Gabrb1 Gabrb3 Galns Gga2 Gnb2 Gng2 Gpc1 Gpr85 Gramd1a Grin2b Gtf3c5 H2az1 Hdac3 Hectd2 Hirip3 HMP19 Hnrnpd Hook2 Hp1bp3 Hs6st3 Hsd17b13
Hsp90ab1 Htr1a Htr2a Imp3 Il34 Jund Kcnb1 Kcnt2 Kcnv2 Kdm4b Keap1 KIAA0895 KIAA1024L Klhl5 Lime1 Lingo1 LOC728392 Lrrc45 Lrrc7 Lta4h Ly6h Map2k4 Marcksl1 Matk Megf8
Memo1 Mest Mllt11 Mns1 Pfn2 Mtif2 Mybbp1a Mycbp2 Myh11 Myl6 N4bp2l1 N4bp2l2 Naca Nck2 Ndn Ndufb9 Necab2 Nme3 Nol12 Nol3 Nop56 Nsa2 Nsfl1c Nsun2 Nudc
Nudt16 Ogfod1 P2ry12 Pak3 Pam Pcdh1 Pcdha7 Pcsk1n Pcyox1 Pde1a Pdlim7 Pgrmc1 Phka2 Pld3 Ppfia3 Ppia Ppp1r12a Prelid1 Prickle2 Prkar1b Prkar2b Psma7 Psmd3 Psme1 Ptprn
Rab27b Rab9 Ralbp1 Ralyl Rbm6 Resp18 Rfc4 Rgs4 Rimbp2 Ripply3 Rpl11 Rpl23 Rpl26 Rpl27a Rpl37a Rpl5 Rpl6 Rpl7a Rpl8 Rps15 Rps16 Rps19 Rps21 Rps23 Rps24
Rps25 Rps28 Rps6ka4 Rps7 Rrp7a Rsad1 Rsph4a Rsrc1 S100pbp Sart3 Scarb2 Scn3b Scoc Senp7 Sgsm1 Sgsm2 Shoc2 Skp1 Slc1a1 Slc22a17 Slc25a11 Slc25a12 Slc6a7 Slc9a1 Smurf1
Snapc1 Sntg1 Add1 Ssbp4 Ssh3 Stk32c Stmn1 Sumo1 Swi5 Syn1 Syngr3 Tbc1d14 Tbcb Tcaf1 Tcea2 Tceal6 Tceal9 Tfpt Thap4 Thoc3 Tmem179 Tor1aip2 Tra2b Trappc6b Trim2
Tro Trrap Tsc22d1 Tsen34 Tspan10 Tsr2 Ttc3 Tuba1b Tubb2a Tubg2 Txndc5 Uchl1 Usp11 Vgf Vps28 Vps37c Vsnl1 Wdr1 Wdr47 Wdr6 Wsb1 Xpo7 Ywhab Zdbf2 ZNF483
